Organism: Mus musculus
Source: Gene Ontology annotations
Aspect: biological process
Evidence codes: IBA biological aspect of ancestor; IDA direct assay; IEA electronic annotation; IGI genetic interaction; IMP mutant phenotype; ISO sequence orthology; ISS sequence or structural similarity; TAS traceable author statement

Genes annotated directly (87):
- Ift74 (intraflagellar transport 74): acts upstream of or within, IMP PMID:25807483
- Pkd1l1 (polycystic kidney disease 1 like 1): acts upstream of or within, IMP PMID:25807483
- Acvr2a (activin receptor IIA): acts upstream of or within, IGI with Acvr2b PMID:16991118 | involved in, IEA
- Ripply2 (ripply transcriptional repressor 2): acts upstream of or within, IMP PMID:17531978
- Cep290 (centrosomal protein 290): acts upstream of or within, IMP PMID:25807483
- Nodal (nodal growth differentiation factor): acts upstream of or within, IMP PMID:11311163; IMP PMID:12231623; IDA PMID:12642485; IDA PMID:12654299; 3 more | involved in, TAS PMID:9354794
- Megf8 (multiple EGF-like-domains 8): acts upstream of or within, IMP PMID:25807483
- Dnah11 (dynein, axonemal, heavy chain 11): acts upstream of or within, IMP PMID:10556073; IMP PMID:25807483; IMP PMID:27340223; IMP PMID:9353118; 1 more
- Dnaaf1 (dynein, axonemal assembly factor 1): involved in, IBA
- Dnai2 (dynein axonemal intermediate chain 2): acts upstream of or within, ISO
- Pskh1 (protein serine kinase H1): acts upstream of or within, IMP PMID:25807483
- Pierce1 (piercer of microtubule wall 1): acts upstream of or within, IMP PMID:27305836 | involved in, IMP PMID:34715025
- Tmem67 (transmembrane protein 67): acts upstream of or within, IMP PMID:25807483
- Tbx1 (T-box 1): acts upstream of or within, IMP PMID:16556915
- Wnt5a (WNT family member 5A): acts upstream of or within, IMP PMID:24091014
- Dync2li1 (dynein cytoplasmic 2 light intermediate chain 1): acts upstream of or within, IMP PMID:15371312
- Mmp21 (matrix metallopeptidase 21): acts upstream of or within, IMP PMID:25807483 | involved in, IMP PMID:26437028; ISS; IEA; ISO
- Sufu (SUFU negative regulator of hedgehog signaling): acts upstream of or within, IMP PMID:16155214
- Shh (sonic hedgehog signaling molecule): acts upstream of or within, IMP PMID:10385121; IMP PMID:10411502; IMP PMID:10500184
- Foxf1 (forkhead box F1): acts upstream of or within, IMP PMID:11493558
- Cc2d2a (coiled-coil and C2 domain containing 2A): acts upstream of or within, IMP (occurs in embryo) PMID:24947469; IMP PMID:25807483
- Nek8 (NIMA (never in mitosis gene a)-related expressed kinase 8): acts upstream of or within, IMP PMID:25807483 | involved in, IBA
- Pcsk5 (proprotein convertase subtilisin/kexin type 5): acts upstream of or within, IMP PMID:25807483
- Nme7 (NME/NM23 family member 7): acts upstream of or within, IMP PMID:21746835
- Zic3 (zinc finger protein of the cerebellum 3): acts upstream of or within, IMP PMID:15384171; IGI with Nodal PMID:16496285; IMP PMID:16496285 | involved in, IEA; ISO
- Mks1 (MKS transition zone complex subunit 1): acts upstream of or within, IMP (occurs in heart) PMID:19776033; IMP (occurs in heart) PMID:21045211; IMP (occurs in visceral organ system) PMID:21045211
- Alg5 (ALG5 dolichyl-phosphate beta-glucosyltransferase): acts upstream of or within, IMP PMID:15755804
- Ccdc39 (coiled-coil domain containing 39): acts upstream of or within, IMP PMID:25807483; IMP PMID:28289722
- Cited2 (Cbp/p300-interacting transactivator, with Glu/Asp-rich carboxy-terminal domain, 2): involved in, IMP PMID:15750185
- Dnaaf19 (dynein axonemal assembly factor 19): involved in, IBA
- Fgf8 (fibroblast growth factor 8): acts upstream of or within, IMP PMID:10411502
- Dync2h1 (dynein cytoplasmic 2 heavy chain 1): acts upstream of or within, IMP PMID:15755804; IMP PMID:16061793; IMP PMID:16229832; IMP PMID:25807483
- Tgif1 (TGFB-induced factor homeobox 1): acts upstream of or within, IMP PMID:16705179
- Wnt3a (WNT family member 3A): acts upstream of or within, IMP PMID:16291790
- Cfap53 (cilia and flagella associated protein 53): acts upstream of or within, ISS | involved in, ISO
- Daam2 (dishevelled associated activator of morphogenesis 2): acts upstream of or within, IMP PMID:24091014
- Dnaaf3 (dynein, axonemal assembly factor 3): acts upstream of or within, IMP PMID:25807483
- Dpcd (deleted in primary ciliary dyskinesia): acts upstream of or within, IMP PMID:21746835
- Odad2 (outer dynein arm docking complex subunit 2): acts upstream of or within, IMP PMID:23849778; IMP (occurs in heart) PMID:23849778; IMP PMID:25807483; ISO | involved in, IEA
- Ift88 (intraflagellar transport 88): acts upstream of or within, IMP PMID:10804177; IMP PMID:15755804
- Ift140 (intraflagellar transport 140): acts upstream of or within, IMP PMID:25807483
- Dnai1 (dynein axonemal intermediate chain 1): acts upstream of or within, IMP PMID:25807483; ISO | involved in, IEA
- Tmem107 (transmembrane protein 107): acts upstream of or within, IMP (occurs in heart) PMID:31887266; IMP (occurs in lung) PMID:31887266; IMP (occurs in stomach) PMID:31887266
- Acvr1 (activin A receptor, type 1): acts upstream of or within, IMP PMID:15531373
- Lefty1: involved in, IDA PMID:9708732
- Dnaaf4 (dynein axonemal assembly factor 4): acts upstream of or within, IMP PMID:25807483 | involved in, IMP PMID:23872636; IBA; IEA; ISO
- Cfc1 (cryptic, EGF-CFC family member 1): acts upstream of or within, IMP PMID:10521397; IMP PMID:25807483 | involved in, IBA
- Odad3 (outer dynein arm docking complex subunit 3): acts upstream of or within, IMP PMID:25807483; ISO
- Dand5 (DAN domain family member 5, BMP antagonist): acts upstream of or within, IGI with Nodal PMID:15466485; IMP PMID:15466485 | involved in, IMP PMID:34210974; ISS
- Pkd2 (polycystin 2, transient receptor potential cation channel): acts upstream of or within, IMP PMID:12062060 | involved in, IMP PMID:34210974; IEA
- Ciroz (ciliated left-right organizer protein containing ZP-N domains): acts upstream of or within, IMP PMID:25807483
- Tbc1d32 (TBC1 domain family, member 32): acts upstream of or within, IMP PMID:25807483
- Arl13b (ADP-ribosylation factor-like 13B): acts upstream of or within, IMP PMID:15755804
- Rfx3 (regulatory factor X, 3 (influences HLA class II expression)): acts upstream of or within, IMP PMID:15121860
- Pierce2 (piercer of microtubule wall 2): involved in, IMP PMID:34715025
- Bicc1 (BicC family RNA binding protein 1): acts upstream of or within, IMP PMID:25807483 | involved in, IMP PMID:34210974
- Rttn (rotatin): acts upstream of or within, IMP PMID:11900971
- Nphp3 (nephronophthisis 3 (adolescent)): involved in, IMP PMID:18371931; IBA; IEA; ISO
- Pcsk6 (proprotein convertase subtilisin/kexin type 6): acts upstream of or within, IGI with Nodal PMID:10809672
- Cripto (cripto, EGF-CFC family member): involved in, IBA
- Kif3a (kinesin family member 3A): acts upstream of or within, IMP PMID:10220415; IMP PMID:15755804
- Pitx2 (paired-like homeodomain transcription factor 2): acts upstream of or within, IMP PMID:10498698; IMP PMID:10499586; IMP PMID:10572050; IMP PMID:11493526; 2 more | involved in, IMP PMID:9708732
- Nat8f5 (N-acetyltransferase 8 (GCN5-related) family member 5): acts upstream of or within, IMP PMID:25807483
- Daw1 (dynein assembly factor with WDR repeat domains 1): acts upstream of or within, IMP PMID:25807483; IMP PMID:28289722 | involved in, IBA; IEA
- Nkx3-2 (NK3 homeobox 2): acts upstream of or within, IMP PMID:15329346
- Disp1 (dispatched RND transporter family member 1): acts upstream of or within, IMP PMID:12421714; IMP PMID:15755804
- Smo (smoothened, frizzled class receptor): acts upstream of or within, IMP PMID:12421714; IMP PMID:15755804
- Foxh1 (forkhead box H1): acts upstream of or within, IMP PMID:12642485
- Cnot3 (CCR4-NOT transcription complex, subunit 3): involved in, IMP PMID:34210974
- Ap1b1 (adaptor protein complex AP-1, beta 1 subunit): acts upstream of or within, IMP PMID:25807483
- Foxj1 (forkhead box J1): acts upstream of or within, IMP PMID:25807483 | involved in, ISS; IEA; ISO
- Acvr2b (activin receptor IIB): acts upstream of or within, IGI with Acvr2a PMID:16991118; IMP PMID:9242489 | involved in, IEA
- Dll1 (delta like canonical Notch ligand 1): acts upstream of or within, IMP PMID:12730124
- Notch1 (notch 1): acts upstream of or within, IMP PMID:12730124; IMP PMID:7789282
- Notch2 (notch 2): acts upstream of or within, IMP PMID:12730124
- Drc1 (dynein regulatory complex subunit 1): acts upstream of or within, IMP PMID:25807483
- Fgf10 (fibroblast growth factor 10): acts upstream of or within, IMP PMID:15329346
- Rpgrip1l (Rpgrip1-like): acts upstream of or within, IMP PMID:17553904
- Ccdc40 (coiled-coil domain containing 40): acts upstream of or within, IGI with Nodal PMID:28182636
- Drc4 (dynein regulatory complex subunit 4): acts upstream of or within, IMP PMID:27472056
- Stil (Scl/Tal1 interrupting locus): acts upstream of or within, IMP PMID:10385121
- Dnah5 (dynein, axonemal, heavy chain 5): acts upstream of or within, IMP (occurs in heart) PMID:11912187; IMP (occurs in stomach) PMID:11912187; IMP (occurs in spleen) PMID:11912187; IMP PMID:25807483; 2 more
- Noto (notochord homeobox): acts upstream of or within, IMP (occurs in embryo) PMID:17884984; IMP PMID:20350929; IMP PMID:22357932
- Anks6 (ankyrin repeat and sterile alpha motif domain containing 6): acts upstream of or within, IMP PMID:25807483
- Ift172 (intraflagellar transport 172): acts upstream of or within, IMP PMID:15755804
- Ift52 (intraflagellar transport 52): acts upstream of or within, IMP PMID:15930098
- Galnt11 (polypeptide N-acetylgalactosaminyltransferase 11): involved in, ISS

Shown not to apply (1):
- Acvr1c (activin A receptor, type IC): acts upstream of or within, IMP PMID:15485907

Further genes annotated to more specific terms (50):
- Aplnr (apelin receptor)
- Tbx2 (T-box 2)
- Foxn4 (forkhead box N4)
- Invs (inversin)
- T (brachyury, T-box transcription factor T)
- Dnaaf11 (dynein axonemal assembly factor 11)
- Ihh (Indian hedgehog)
- Srf (serum response factor)
- Ovol2 (ovo like zinc finger 2)
- Nkx2-5 (NK2 homeobox 5)
- Ift38 (intraflagellar transport 38)
- Dnaaf2 (dynein, axonemal assembly factor 2)
- Enkur (enkurin, TRPC channel interacting protein)
- Tgfbr2 (transforming growth factor, beta receptor II)
- Mef2c (myocyte enhancer factor 2C)
- Mib1 (MIB E3 ubiquitin protein ligase 1)
- Aldh1a2 (aldehyde dehydrogenase family 1, subfamily A2)
- Dvl2 (dishevelled segment polarity protein 2)
- Gata4 (GATA binding protein 4)
- Sox17 (SRY (sex determining region Y)-box 17)
- Tbx20 (T-box 20)
- Vangl2 (VANGL planar cell polarity 2)
- Cer1 (cerberus 1, DAN family BMP antagonist)
- Hif1a (hypoxia inducible factor 1, alpha subunit)
- Lbx1 (ladybird homeobox 1)
- Mesp1 (mesoderm posterior 1)
- Gja1 (gap junction protein, alpha 1)
- Rbpj (recombination signal binding protein for immunoglobulin kappa J region)
- Cirop (ciliated left-right organizer metallopeptidase)
- Odad4 (outer dynein arm complex subunit 4)
- Ofd1 (OFD1, centriole and centriolar satellite protein)
- C2cd3 (C2 calcium-dependent domain containing 3)
- Tmed2 (transmembrane p24 trafficking protein 2)
- Mical2 (microtubule associated monooxygenase, calponin and LIM domain containing 2)
- Kdm2a (lysine (K)-specific demethylase 2A)
- Setdb2 (SET domain, bifurcated 2)
- Hand1 (heart and neural crest derivatives expressed 1)
- Smad3 (SMAD family member 3)
- Dvl1 (dishevelled segment polarity protein 1)
- Hand2 (heart and neural crest derivatives expressed 2)
- Eng (endoglin)
- Ift57 (intraflagellar transport 57)
- Cfap45 (cilia and flagella associated protein 45)
- Smad2 (SMAD family member 2)
- Psen1 (presenilin 1)
- Cfap52 (cilia and flagella associated protein 52)
- Lrp6 (low density lipoprotein receptor-related protein 6)
- Tbx3 (T-box 3)
- Asb2 (ankyrin repeat and SOCS box-containing 2)
- Folr1 (folate receptor alpha)

GO term: determination of left/right symmetry
The establishment of an organism's body plan or part of an organism with respect to the left and right halves. The pattern can either be symmetric, such that the halves are mirror images, or asymmetric where the pattern deviates from this symmetry.
Identifier: GO:0007368
Synonyms: determination of left/right asymmetry
Parent terms: is a determination of bilateral symmetry; part of left/right pattern formation
Child terms with annotated genes: detection of nodal flow (3); determination of left/right asymmetry in lateral mesoderm (6); determination of pancreatic left/right asymmetry (5); determination of left/right asymmetry in nervous system (2); epithelial cilium movement involved in determination of left/right asymmetry (11); determination of heart left/right asymmetry (70); establishment of left/right asymmetry (8); determination of digestive tract left/right asymmetry (7); determination of liver left/right asymmetry (6)
